small olecranon
Mus musculus, Mouse Genome Informatics, Mammalian Phenotype annotations of single-gene genotypes

size reduction of the large bony prominence at the proximal end of the ulna which articulates with the olecranon fossa of the humerus and is palpable at the posterior aspect of the elbow

Identifier: MP:0030858
Synonyms: decreased olecranon size; reduced olecranon size; small elbow bony tip; small olecranon process of ulna
Parent terms: is a abnormal olecranon morphology

Genes whose perturbation gives this phenotype (1):
- Tgfb2 (transforming growth factor, beta 2): Tgfb2<tm1Doe>/Tgfb2<tm1Doe> PMID:9217007
